# Snapc1 (small nuclear RNA activating complex, polypeptide 1)

Organism: Mus musculus
Source: RegNetwork

Targets (22):
Polr3g Snapc3 Lzts1 Polr2f Brf2 Polr3a Tbp Polr3b Polr3k Zfp143 Polr2e Polr2k Snapc2 Snapc5 Polr3h Polr2l Bdp1 Polr2h Polr3f Polr1c Polr3d Polr3e
